microRNA set: GO0008045 motor axon guidance
Species: Homo sapiens
Database: miEAA, miRWalk GO mature

microRNAs (35):
- hsa-miR-124-3p
- hsa-miR-215-5p
- hsa-miR-1301-3p
- hsa-miR-183-5p
- hsa-miR-10b-5p
- hsa-miR-10a-5p
- hsa-miR-330-3p
- hsa-miR-31-5p
- hsa-miR-210-3p
- hsa-miR-132-3p
- hsa-miR-222-3p
- hsa-miR-148b-3p
- hsa-miR-505-3p
- hsa-miR-126-5p
- hsa-miR-1-3p
- hsa-miR-130b-3p
- hsa-miR-93-5p
- hsa-miR-421
- hsa-miR-101-3p
- hsa-miR-224-5p
- hsa-miR-320a-3p
- hsa-miR-146a-5p
- hsa-miR-26b-5p
- hsa-miR-21-5p
- hsa-miR-23a-3p
- hsa-miR-17-5p
- hsa-miR-150-5p
- hsa-miR-155-5p
- hsa-miR-126-3p
- hsa-miR-335-5p
- hsa-miR-100-5p
- hsa-miR-92a-3p
- hsa-miR-361-5p
- hsa-miR-106b-5p
- hsa-miR-192-5p
